Organism: Homo sapiens
Source: Orphanet rare diseases and associated genes

Associated genes (1):
- HNF1B (HNF1 homeobox B): disease-causing germline mutation(s), PMID:20155289 PMID:23725647

Disease: Bilateral multicystic dysplastic kidney
A rare lethal form of multicystic dysplastic kidney (MCDK), a congenital anomaly of the kidney and urinary tract (CAKUT), in which both kidneys are large, distended by non-communicating multiple cysts and non-functional.
Identifier: ORPHA:97364
Parent terms: is a Multicystic dysplastic kidney
